GO term: response to denervation involved in regulation of muscle adaptation
Species: Sus scrofa
Database: Gene Ontology annotations
Description: Any process that results in a change in state or activity of a cell or an organism (in terms of movement, secretion, enzyme production, gene expression, etc.) as a result of a denervation stimulus. This process occurs as part of the regulation of muscle adaptation.
Identifier: GO:0014894
Parent terms: is a response to muscle inactivity; part of regulation of muscle adaptation
Aspect: biological process
Evidence codes: IEA electronic annotation; ISS sequence or structural similarity

Genes annotated directly (4):
- MYOG (myogenin): involved in, IEA; ISS
- HDAC4 (histone deacetylase 4): involved in, IEA
- ACTN3 (actinin alpha 3): involved in, IEA
- FBXO32 (F-box protein 32): involved in, ISS; IEA
